# ZNF329 (zinc finger protein 329)

Organism: Homo sapiens
Source: DoRothEA, low-confidence levels D and E
Confidence scale: A (highest, curated) to E (lowest, predicted from motifs or co-expression)

Confidence E, positive mode of regulation (511):
CFAP100 RNF31 GRM4 BPGM CAMK2N1 AHRR CASP14 FAM86B1 SLC12A4 CORO1A COL27A1 CHMP7 WASHC1 CALCOCO1 CAB39 PILRB STK36 TRIM37 SLC39A5 BRSK2 TMEM25 CTSH LEFTY2 ZNF788P ZNF726
EFHD1 USP54 ZNF45 WDR90 HIF3A ZFP82 IRGM LPIN1 ZNF582 RUBCNL VIPAS39 DNAH8 PHF12 CACTIN TSR1 TUBGCP6 FOXRED1 SH2D6 SEMA4C PI16 TMEM39B ZNF555 MADCAM1 ARPP21 DGCR2
NCOA6 PQBP1 IGF1 ZNF195 HTR2C PODN TBC1D9B ZNF260 RGL3 ZNF583 DFFA CERCAM ZNF134 MTF2 BZW1 IL1RN ROR1 CPNE4 SHOX VWA3B ERCC4 RNPEPL1 DTX2 AVEN FBP2
H2AC19 VSNL1 SLA ZNF835 VCF2 DUSP4 MYO3A C22orf39 ZNF30 BAZ1B ZNF549 TBC1D5 REG1B CENPM ZNF415 ZIK1 ZNF836 ARHGEF10L SLC24A1 CTNS NOD1 UGCG ABHD18 GOLPH3L H2AC18
LPIN3 TIMM17B CPA1 CSTL1 RUSF1 SLC7A10 MAP3K14 ZNF14 ADORA2A TMEM45B LYSMD1 WDR45 IFT46 ECM2 RBBP5 TBX22 COX8C KIFBP UGT1A6 DMTN CCDC121 BMI1 HSPD1 MDGA2 SPIN2B
CDC25A ENPP4 MTO1 IVNS1ABP SNAP47 CYSRT1 PGPEP1L MAD1L1 CTAG2 SPHK2 CFAP70 FAIM2 AGL RDH13 MKKS RASGRF1 RELCH RALYL WDR5 TSNARE1 CATSPERH LTB CD300LB TFCP2 BAHCC1
MRPL35 ADRM1 ZBTB26 MAMLD1 GPR65 ELL3 ALPK3 MMUT DUOXA1 CBX1 INO80E ZNF626 ANKRD34A SLU7 NUP42 REPS2 CDK10 MARCHF5 ABCA2 TLCD4 ADGRE2 NUP188 NSUN7 PIGN UBE2Q1
BRD7 SF3B6 SH3BGRL3 TRIP11 ZDHHC7 SEC14L6 LCN12 TPSAB1 PALM2AKAP2 NR3C1 ESYT1 LRRC34 RAD17 ABTB3 GPRASP3 FAM110A ZNF607 PPP2R5D WNK2 KLHDC4 NACC2 SNAP29 CAMK2G CEP19 PPP2R2D
TTLL3 CEL AGPAT3 WSCD1 HRH1 MAD2L2 SSTR2 TMC5 ZNF285 ZNF420 SLC13A5 PROKR2 TRABD2A F11R KCNN2 ZNF568 ULK2 RASAL2 FITM2 SERF2 KCTD2 MAGEC3 LSP1 CD63 C19orf25
GEMIN7 GTF2F1 C2orf42 ERMAP TRPV4 KRTAP6-2 ZSCAN21 OR4M2 GPR31 DTD2 CTDSP1 ROPN1L ZNF211 PTPN2 NEFM CATSPER3 GBP5 TRIM6 TEX13C ZNF709 DDX11 OR1E1 ACSM2A HOXD13 COL9A3
KDM4B PTPRCAP TPSB2 LCE4A KAT7 DHRS2 NOD2 SMARCA2 PHAX IGSF22 ZNF486 FAM156A MINPP1 STAB1 ZNF398 LLGL2 MAT2B MLXIP SPRR1B PLIN3 MYO15A EXD2 PIP4K2B BRWD1 TBCEL
ZFP1 MYO5C ZNF132 ZNF616 TNS1 ZNF418 PTPRA AMZ1 BCKDK SCN11A ANKMY1 DIP2C ZKSCAN5 SIGLEC7 PSME2 ASB7 GRIP2 DMD MIDEAS PI4KA PLPP7 MYL5 ATXN7L3B RTP4 SAP30L
TFEB TMC7 TAF6 CDHR5 KLF14 ACSM2B ZNF559 CGREF1 OTOG ZNF585B CASP6 HGH1 ZNF180 CDCP2 BCAT2 DENND2B APAF1 ZFTA CEP192 CMTM1 ANAPC1 ZNF347 SH3BP2 LDLR SHANK2
NLGN3 ANAPC16 SYNE4 GDPD1 SLC27A6 ZNF292 SESTD1 SPAG17 SLC6A2 ABCC10 ZMIZ1 TPSD1 MTNAP1 GGNBP2 MYOZ3 FDFT1 FAM228B PCMTD1 PRSS3 ZNF426 ZNF510 ABLIM1 RBP3 BRAF KLHL18
CLPTM1L SH3PXD2A LAMTOR5 PJA1 ZNF613 GPRC5B IKBIP ILF3 ATP7A SAXO2 CEP112 CFD NAT8 HOMEZ KANK2 ZNF416 PRSS55 TMEM161A DSCAML1 ZFP64 GEMIN6 ATR NEK9 KAT14 RPL11
AR PIP5K1A TEX28 IFT172 AHSA1 H2AC6 ZNF671 STRA6 OR8B8 SH3TC1 ZNF2 CTCF ZNF830 ZNF25 SMAP1 SEMA4D SIGLEC9 TPH2 SERPINB8 COLGALT1 TBX3 KCNAB1 MEFV ZNF263 ZNF80
CAMK1 IL21R COL4A2 FKBP9 USE1 NKIRAS1 GNG7 CTAG1A PIK3R5 PIGQ PFDN1 MICALL2 DUS2 CES1 MAP1LC3C ZNF184 THAP1 CCDC127 SEC16A FIRRM SEZ6L URGCP TMC8 PTGS1 PLXNB1
ZC3H14 VCP DNAJC5B CEP104 MED21 NVL TRMT61B PHTF2 LMAN2L FTO ZNF623 ZNF264 ZNF561 MPV17 PYGO2 AMZ2 AXIN1 TRIM39 GLB1L2 TKTL1 CYP2D7 ZNF570 ABCB4 ATP9B PNPLA7
CLEC10A CYP1A2 ST8SIA6 USP17L7 MFAP4 CCDC93 SVBP FKBP2 MRAP CADM2 ZNF544 NAPRT PTPRS CAMP GRB7 OR4M1 ASB10 RAPGEF4 ZNF470 ZNF28 OCRL TNS2 ZNF551 DHH PRORP
HIRIP3 ZNF569 FUT7 BRD3OS SLC39A13 SIGMAR1 TBCCD1 TM2D2 ADCY7 HBB FDX2 TEF ITGAX CYB561 ATP6V1B1 ZNF614 MRFAP1L1 ZNF576 GCFC2 TNS4 LRSAM1 AQP7 ARHGAP11B MYO1C HEATR5A
POLR3GL LAMP1 STX5 H2BC5 KNG1 FOXP4 THAP11 MAFG IGLL1 ZNF32 ABITRAM
